Organism: Caenorhabditis elegans
Source: Gene Ontology annotations
Aspect: cellular component
Evidence codes: IBA biological aspect of ancestor

Genes annotated directly (1):
- sgt-1 (SGTA homodimerization domain-containing protein): part of, IBA

GO term: TRC complex
A protein complex found in yeast that contains GET4, MDY2 (GET5), SGT2, and at least two heat shock proteins, HSP104 and YBR137W. The TRC complex transfers tail-anchored (TA) proteins to GET3 for targeting to the endoplasmic reticulum membrane.
Identifier: GO:0072380
Synonyms: TMD recognition complex
Parent terms: is a ER membrane insertion complex
